# MP_ABNORMAL_TYPE_II_PNEUMOCYTE_MORPHOLOGY

Organism: Mus musculus
Source: MSigDB 2026.2.Mm, Mammalian Phenotype Ontology

any structural anomaly of the granular and roughly cuboidal cells typically found at the alveolar-septal junction that modulate the fluid surrounding the alveolar epithelium by secreting and recycling surfactants, and also contribute to tissue repair and can differentiate after injury into a type I pneumocyte; type II cells cover a much smaller surface area than type I cells (less than 5 percent), but are much more numerous and contain lamellar bodies on the apical surface where surfactant is stored

Members (55):
- Golga2 (golgin A2)
- Hsd11b1 (hydroxysteroid 11-beta dehydrogenase 1)
- Cebpa (CCAAT/enhancer binding protein alpha)
- Lrrk2 (leucine-rich repeat kinase 2)
- Hopx (HOP homeobox)
- Sftpd (surfactant associated protein D)
- Tcf21 (transcription factor 21)
- Lhx4 (LIM homeobox protein 4)
- Ndst1 (N-deacetylase/N-sulfotransferase (heparan glucosaminyl) 1)
- Hoxa5 (homeobox A5)
- Lyst (lysosomal trafficking regulator)
- Copa (coatomer protein complex subunit alpha)
- Lipa (lipase A, lysosomal acid type)
- Npc2 (NPC intracellular cholesterol transporter 2)
- Lyz2 (lysozyme 2)
- Rab38 (RAB38, member RAS oncogene family)
- Sftpb (surfactant associated protein B)
- Abca12 (ATP-binding cassette, sub-family A member 12)
- Hps1 (HPS1, biogenesis of lysosomal organelles complex 3 subunit 1)
- Errfi1 (ERBB receptor feedback inhibitor 1)
- Ptges3 (prostaglandin E synthase 3)
- Egfr (epidermal growth factor receptor)
- Mapk6 (mitogen-activated protein kinase 6)
- Gli2 (GLI-Kruppel family member GLI2)
- Ccn2 (cellular communication network factor 2)
- Lamp3 (lysosomal-associated membrane protein 3)
- Nkx2-1 (NK2 homeobox 1)
- Nr3c1 (nuclear receptor subfamily 3, group C, member 1)
- Cited2 (Cbp/p300-interacting transactivator, with Glu/Asp-rich carboxy-terminal domain, 2)
- Emb (embigin)
- Tgfb3 (transforming growth factor, beta 3)
- Cldn18 (claudin 18)
- Igf1 (insulin-like growth factor 1)
- Fstl1 (follistatin-like 1)
- Bmper (BMP-binding endothelial regulator)
- Pthlh (parathyroid hormone-like peptide)
- Abca3 (ATP-binding cassette, sub-family A member 3)
- Atp23 (ATP23 metallopeptidase and ATP synthase assembly factor homolog)
- Wfdc2 (WAP four-disulfide core domain 2)
- Sftpc (surfactant associated protein C)
- Epas1 (endothelial PAS domain protein 1)
- Hspa5 (heat shock protein family A (Hsp70) member 5)
- Npc1 (NPC intracellular cholesterol transporter 1)
- Cav1 (caveolin 1, caveolae protein)
- Nos3 (nitric oxide synthase 3, endothelial cell)
- Cyp1a2 (cytochrome P450, family 1, subfamily a, polypeptide 2)
- Rcn3 (reticulocalbin 3, EF-hand calcium binding domain)
- Adgrf5 (adhesion G protein-coupled receptor F5)
- Mcrip1 (MAPK regulated corepressor interacting protein 1)
- Hbegf (heparin-binding EGF-like growth factor)
- Gyg1 (glycogenin 1)
- Tmem38b (transmembrane protein 38B)
- Atg101 (autophagy related 101)
- Cby1 (chibby family member 1, beta catenin antagonist)
- Nabp2 (nucleic acid binding protein 2)

Exact source: MP:0002275
